Organism: Homo sapiens
Source: Harmonizome dataset HPO Gene-Disease Associations
Set type: phenotype
Association: gene-phenotype associations by mapping disease genes to disease phenotypes
Measurement: association by data aggregation

Genes (230):
RAB33B, COL3A1, ARHGAP31, COMP, KIFBP, PUF60, RBBP8, ABCA12, WRN, KDM5C, BRCA2, SHOX, COL9A3, ADNP, FLNB, EXT2, GPC3, SMARCA2, PRKAR1A, NSUN2, SETBP1, BRIP1, COL11A2, STAMBP, MEGF8,
FIG4, BMP2, WNT5A, CRKL, EIF4A3, KIF22, ZMPSTE24, GLI3, PDE4D, CD96, BMPR1B, RPL26, SEM1, ADAMTSL2, SMC3, FMR1, PCYT1A, NOTCH2, WDR19, CHN1, INPPL1, COL11A1, SLCO2A1, BPNT2, DPM1,
ERCC4, B3GALT6, CTNND2, SHH, FLNA, RAB3GAP2, MGP, BTRC, WDR35, EIF2AK3, HPGD, HESX1, FGFR3, RAD51C, ZBTB20, EXT1, NGLY1, POC1A, DYM, FAM111A, BMP4, PTHLH, PIGL, TFAP2A, RMRP,
IRX5, SALL4, SEMA5A, GDF5, RBPJ, FRAS1, P3H1, FBN1, GNAS-AS1, SLX4, FAT4, LMNA, LETM1, CHRNG, IHH, PTCH2, FGFR1, TBX5, OFD1, RECQL4, MBD5, KDM6A, XYLT1, WDR81, CRLF1,
PALB2, RIPK4, IFT122, FANCB, DCHS1, CLCN7, GRIP1, PCNT, DYNC1H1, CDKL5, GJA1, DOCK6, EVC2, IFT43, IFT80, CANT1, H19, MAGEL2, FANCE, NOG, TP63, FANCA, HOXD13, FGF10, BCOR,
SIL1, PIGV, EOGT, HDAC4, CTSK, NFIX, HOXA13, SMARCA4, LRP4, RB1, SMARCE1, DLX5, SLC26A2, GATA1, JAG1, SMAD4, DDR2, ARID1B, ZDHHC15, TRPS1, RBM8A, SMC1A, FGD1, FGFR2, LBR,
VPS13B, NELFA, TBCE, FANCC, DHCR7, LMBR1, NPR2, NOTCH1, ABCC9, CHSY1, GNPTAB, RPS6KA3, RUNX2, ORC1, B3GLCT, RAD21, TBC1D24, CHRND, TRPV4, RPS19, DHODH, SMOC1, FREM2, ACAN, EDA,
SF3B4, GNAS, PORCN, SNIP1, KCNJ8, NDN, NSD2, EVC, KMT2D, LIG4, MIR17HG, BCR, ARID1A, KCNJ2, MIPOL1, SUFU, ARSL, PTEN, WNT7A, COL10A1, TBX3, PHF6, CUL7, CCBE1, ESCO2,
RNU4ATAC, RAI1, DOLK, EDA2R, SOX11, ROR2, ACVR1, SLC39A13, MAPK1, SEMA3E, ZBTB16, CHST3, COL9A2, GGCX, SMARCB1, FBXW4, COL2A1, FANCD2, IKBKG, STX16, ALOX12B, CHD7, SNRPN, WNT10B, PTCH1,
HDAC8, KMT2A, CHRNA1, MASP1, NIPBL

Set: aplasia/hypoplasia involving bones of the hand
Absence (due to failure to form) or underdevelopment of the bones of the hand. (Human Phenotype Ontology, HP_0005927)
Link: http://compbio.charite.de/hpoweb/showterm?id=HP:0005927
